Organism: Rattus norvegicus
Source: Gene Ontology annotations
Aspect: cellular component
Evidence codes: ISO sequence orthology

Genes annotated directly: part of, ISO (5):
- B2m (beta-2 microglobulin)
- RT1-A2
- RT1-CE16
- RT1-CE5
- RT1-M3-1

GO term: MHC class Ib protein complex
A transmembrane protein complex composed of a MHC class Ib alpha chain and, in most cases, an invariant beta2-microglobin chain, and with or without a bound peptide or lipid antigen. Class Ib here refers to non-classical class I molecules, such as those of the CD1 or HLA-E gene families.
Identifier: GO:0032398
Parent terms: is a MHC protein complex
